# acrodermatitis enteropathica

Organism: Homo sapiens
Source: Alliance of Genome Resources disease annotations
Evidence codes: IAGP association of genotype and phenotype; IEA electronic annotation

A metal metabolism disorder characterized by dermatitis around bodily openings and the tips of fingers and toes, alopecia and diarrhea and has material basis in mutation in the SLC39A4 gene that encodes a zinc uptake protein and results in zinc deficiency.

Associated genes (1):
- SLC39A4 (solute carrier family 39 member 4): implicated via orthology, IEA based on Slc39a4 (Mmu) | implicated, IAGP PMID:12068297; IAGP

Identifier: DOID:0050605
Synonyms: Acrodermatitis enteropathica zinc deficiency type; AEZ
Parent terms: is a acrodermatitis; is a metal metabolism disorder; is a Zinc Deficiency
